Organism: Xenopus laevis
Source: Alliance of Genome Resources disease annotations
Further genes annotated only to more specific terms: 1911
Evidence codes: IEA electronic annotation

Associated genes (17):
- emilin1.L (elastin microfibril interfacer 1 L homeolog): implicated via orthology, IEA based on EMILIN1 (Hsa)
- emilin1.S (elastin microfibril interfacer 1 S homeolog): implicated via orthology, IEA based on EMILIN1 (Hsa)
- ipo8.L (importin 8 L homeolog): implicated via orthology, IEA based on IPO8 (Hsa)
- piezo2.L (piezo-type mechanosensitive ion channel component 2 L homeolog): implicated via orthology, IEA based on PIEZO2 (Hsa)
- piezo2.S (piezo-type mechanosensitive ion channel component 2 S homeolog): implicated via orthology, IEA based on PIEZO2 (Hsa)
- prkar1a.L (protein kinase cAMP-dependent type I regulatory subunit alpha L homeolog): implicated via orthology, IEA based on PRKAR1A (Hsa)
- prkar1a.S (protein kinase cAMP-dependent type I regulatory subunit alpha S homeolog): implicated via orthology, IEA based on PRKAR1A (Hsa)
- snrpa.S (small nuclear ribonucleoprotein polypeptide A S homeolog): implicated via orthology, IEA based on SNRPA (Hsa)
- snrpa1.L (small nuclear ribonucleoprotein polypeptide A' L homeolog): implicated via orthology, IEA based on SNRPA1 (Hsa)
- snrpa1.S (small nuclear ribonucleoprotein polypeptide A' S homeolog): implicated via orthology, IEA based on SNRPA1 (Hsa)
- snrpb2.L (small nuclear ribonucleoprotein polypeptide B L homeolog): implicated via orthology, IEA based on SNRPB2 (Hsa)
- snrpb2.S (small nuclear ribonucleoprotein polypeptide B S homeolog): implicated via orthology, IEA based on SNRPB2 (Hsa)
- snrpc.S (small nuclear ribonucleoprotein polypeptide C S homeolog): implicated via orthology, IEA based on SNRPC (Hsa)
- snrpd1.L (small nuclear ribonucleoprotein D1 polypeptide L homeolog): implicated via orthology, IEA based on SNRPD1 (Hsa)
- snrpd1.S (small nuclear ribonucleoprotein D1 polypeptide S homeolog): implicated via orthology, IEA based on SNRPD1 (Hsa)
- tgfb1.L (transforming growth factor beta 1 L homeolog): marker via orthology, IEA based on TGFB1 (Hsa)
- tgfb1.S (transforming growth factor beta 1 S homeolog): marker via orthology, IEA based on TGFB1 (Hsa)

Disease: connective tissue disease
A musculoskeletal system disease that affects tissues such as skin, tendons, and cartilage.
Identifier: DOID:65
Synonyms: connective tissue diseases; connective tissue disorder; disorder of connective tissue
Parent terms: is a musculoskeletal system disease; is a Skin and Connective Tissue Diseases
Child terms with annotated genes: cutaneous lupus erythematosus (12); arterial tortuosity syndrome (3); autoimmune disease of skin and connective tissue (158); BCARD syndrome (2); bone disease (1462); Stickler syndrome (7); congenital vertical talus (2); hyaline fibromatosis syndrome (2); dermatomyositis (40); Osteopoikilosis (2); cartilage disease (280); fibrodysplasia ossificans progressiva (2); rheumatic disease (370); synovitis (2); pseudoxanthoma elasticum (17); interstitial lung disease (199); mucinoses (17); cutis laxa (19); cellulitis (8); Noonan syndrome (33); lipodystrophy (35); bullous skin disease (65); collagen disease (211); Connective Tissue Neoplasms (484); systemic lupus erythematosus (131); homocystinuria (16)
